Gene set: TG(18:3(6Z,9Z,12Z)/20:3n6/22:5(4Z,7Z,10Z,13Z,16Z))
Species: Homo sapiens
Database: Harmonizome dataset HMDB Metabolites of Enzymes
Link: http://www.hmdb.ca/metabolites/HMDB53103
Set type: metabolite
Association: protein-metabolite associations by manual literature curation
Measurement: association by literature curation

Genes (34):
MOGAT2 APOA4 LPL CEL CETP APOA1 APOB APOC3 PNLIP MTTP LIPE PNPLA3 PNPLA4 DGAT2 DGAT1 LIPF PNLIPRP1 MOGAT1 MGLL CPT1B APOA5 LIPG LIPA CPT1A CD36
SLC27A1 MOGAT3 APOE CPT2 LIPC CES1 PNLIPRP2 PLB1 P4HB
